GO term: respiratory chain complex I
Species: Homo sapiens
Database: Gene Ontology annotations
Description: Respiratory chain complex I is an enzyme of the respiratory chain. It consists of several polypeptide chains and is L-shaped, with a horizontal arm lying in the membrane and a vertical arm that projects into the matrix. The electrons of NADH enter the chain at this complex.
Identifier: GO:0045271
Synonyms: NADH dehydrogenase (ubiquinone) complex; NADH dehydrogenase complex (ubiquinone); NADH-Q oxidoreductase complex
Parent terms: is a NADH dehydrogenase complex; is a respiratory chain complex; is a transmembrane transporter complex
Aspect: cellular component
Evidence codes: IBA biological aspect of ancestor; IDA direct assay; IEA electronic annotation; IMP mutant phenotype; IPI physical interaction; ISS sequence or structural similarity; NAS non-traceable author statement

Genes annotated directly (46):
- NDUFS7 (NADH:ubiquinone oxidoreductase core subunit S7): part of, IMP PMID:11112787; IDA PMID:12611891; IPI PMID:28844695; IBA; 1 more
- NDUFS4 (NADH:ubiquinone oxidoreductase subunit S4): part of, IMP PMID:11112787; IDA PMID:12611891; IMP PMID:16478720; IDA PMID:27626371; 3 more
- NDUFB1 (NADH:ubiquinone oxidoreductase subunit B1): part of, IDA PMID:12611891; IDA PMID:27626371; IPI PMID:28844695; NAS PMID:9878551; 2 more
- MT-ND4 (mitochondrially encoded NADH dehydrogenase 4): part of, IDA PMID:12611891; IPI PMID:28844695; NAS PMID:3921850; IBA; 1 more
- NDUFC2-KCTD14 (NDUFC2-KCTD14 readthrough): part of, IBA
- NDUFB5 (NADH:ubiquinone oxidoreductase subunit B5): part of, IDA PMID:12611891; IDA PMID:27626371; IPI PMID:28844695; NAS PMID:9878551; 2 more
- NDUFC2 (NADH:ubiquinone oxidoreductase subunit C2): part of, IDA PMID:12611891; IDA PMID:27626371; IPI PMID:28844695; NAS PMID:9878551; 2 more
- MT-ND5 (mitochondrially encoded NADH dehydrogenase 5): part of, IDA PMID:12611891; IPI PMID:28844695; NAS PMID:3921850; IBA; 1 more
- NDUFS3 (NADH:ubiquinone oxidoreductase core subunit S3): part of, IDA PMID:12611891; IDA PMID:17209039; IDA PMID:18826940; IPI PMID:28844695; 4 more
- NDUFA12 (NADH:ubiquinone oxidoreductase subunit A12): part of, IDA PMID:12611891; IMP PMID:24746669; IDA PMID:27626371; IPI PMID:28844695; 2 more
- NDUFAB1 (NADH:ubiquinone oxidoreductase subunit AB1): part of, IDA PMID:12611891; IDA PMID:27626371; IPI PMID:28844695; NAS PMID:9878551; 3 more
- NDUFA8 (NADH:ubiquinone oxidoreductase subunit A8): part of, IDA PMID:12611891; IDA PMID:27626371; IPI PMID:28844695; NAS PMID:9878551; 2 more
- NDUFB11 (NADH:ubiquinone oxidoreductase subunit B11): part of, IDA PMID:12611891; IDA PMID:27626371; IPI PMID:28844695; IBA
- NDUFA2 (NADH:ubiquinone oxidoreductase subunit A2): part of, IDA PMID:12611891; IDA PMID:17209039; IDA PMID:27626371; IPI PMID:28844695; 3 more
- NDUFS6 (NADH:ubiquinone oxidoreductase subunit S6): part of, IDA PMID:12611891; NAS PMID:15372108; IDA PMID:27626371; IPI PMID:28844695; 3 more
- NDUFS8 (NADH:ubiquinone oxidoreductase core subunit S8): part of, IMP PMID:11112787; IDA PMID:12611891; IPI PMID:28844695; IDA PMID:31536960; 3 more
- NDUFA9 (NADH:ubiquinone oxidoreductase subunit A9): part of, IDA PMID:12611891; IDA PMID:17209039; IDA PMID:27626371; IPI PMID:28844695; 3 more
- NDUFB3 (NADH:ubiquinone oxidoreductase subunit B3): part of, IDA PMID:12611891; IDA PMID:27626371; IPI PMID:28844695; NAS PMID:9878551; 2 more
- NDUFS1 (NADH:ubiquinone oxidoreductase core subunit S1): part of, IDA PMID:12611891; IMP PMID:16478720; IPI PMID:28844695; NAS PMID:9878551; 2 more
- NDUFB7 (NADH:ubiquinone oxidoreductase subunit B7): part of, IDA PMID:12611891; IDA PMID:27626371; IPI PMID:28844695; IBA; 1 more
- NDUFB2 (NADH:ubiquinone oxidoreductase subunit B2): part of, IDA PMID:12611891; IDA PMID:27626371; IPI PMID:28844695; NAS PMID:9878551; 2 more
- NDUFA10 (NADH:ubiquinone oxidoreductase subunit A10): part of, IDA PMID:12611891; IDA PMID:27626371; IPI PMID:28844695; NAS PMID:9878551; 2 more
- NDUFV1 (NADH:ubiquinone oxidoreductase core subunit V1): part of, IMP PMID:11112787; IDA PMID:12611891; IMP PMID:24746669; IDA PMID:28844695; 4 more
- NDUFA7 (NADH:ubiquinone oxidoreductase subunit A7): part of, IDA PMID:12611891; IDA PMID:27626371; IPI PMID:28844695; NAS PMID:9878551; 1 more
- NDUFV3 (NADH:ubiquinone oxidoreductase subunit V3): part of, IDA PMID:12611891; IMP PMID:24746669; IDA PMID:27626371; IPI PMID:28844695; 3 more
- NDUFAF2 (NADH:ubiquinone oxidoreductase complex assembly factor 2): part of, IEA
- NDUFA5 (NADH:ubiquinone oxidoreductase subunit A5): part of, IDA PMID:12611891; IDA PMID:27626371; IPI PMID:28844695; NAS PMID:9878551; 2 more
- MT-ND4L (mitochondrially encoded NADH 4L dehydrogenase): part of, IDA PMID:28844695; IPI PMID:28844695; IDA PMID:29915388; NAS PMID:3921850; 2 more
- NDUFA13 (NADH:ubiquinone oxidoreductase subunit A13): part of, IDA PMID:12611891; IDA PMID:17209039; IMP PMID:25901006; IDA PMID:27626371; 3 more
- NDUFB4 (NADH:ubiquinone oxidoreductase subunit B4): part of, IDA PMID:12611891; IDA PMID:27626371; IPI PMID:28844695; NAS PMID:9878551; 2 more
- MT-ND2 (mitochondrially encoded NADH dehydrogenase 2): part of, IDA PMID:12611891; IPI PMID:28844695; NAS PMID:3921850; NAS PMID:9475751; 2 more
- NDUFB6 (NADH:ubiquinone oxidoreductase subunit B6): part of, IDA PMID:12611891; IDA PMID:17209039; IMP PMID:24746669; IDA PMID:27626371; 4 more
- NDUFB9 (NADH:ubiquinone oxidoreductase subunit B9): part of, IDA PMID:12611891; IDA PMID:27626371; IPI PMID:28844695; NAS PMID:9878551; 2 more
- NDUFV2 (NADH:ubiquinone oxidoreductase core subunit V2): part of, IDA PMID:12611891; IMP PMID:12754703; IDA PMID:28844695; IPI PMID:28844695; 3 more
- NDUFC1 (NADH:ubiquinone oxidoreductase subunit C1): part of, IDA PMID:27626371; IPI PMID:28844695; NAS PMID:9878551; IEA; 1 more
- NDUFA1 (NADH:ubiquinone oxidoreductase subunit A1): part of, IDA PMID:12611891; IDA PMID:17209039; IDA PMID:27626371; IPI PMID:28844695; 3 more
- NDUFB8 (NADH:ubiquinone oxidoreductase subunit B8): part of, IDA PMID:12611891; IMP PMID:19393246; IDA PMID:27626371; IPI PMID:28844695; 3 more
- NDUFS5 (NADH:ubiquinone oxidoreductase subunit S5): part of, NAS PMID:10070614; IDA PMID:12611891; IDA PMID:27626371; IPI PMID:28844695; 3 more
- NDUFA6 (NADH:ubiquinone oxidoreductase subunit A6): part of, IDA PMID:12611891; IDA PMID:17209039; IDA PMID:27626371; IPI PMID:28844695; 3 more
- NDUFS2 (NADH:ubiquinone oxidoreductase core subunit S2): part of, IMP PMID:11112787; IDA PMID:12611891; IDA PMID:17209039; IMP PMID:24746669; 4 more
- NDUFA3 (NADH:ubiquinone oxidoreductase subunit A3): part of, IDA PMID:12611891; IDA PMID:27626371; IPI PMID:28844695; NAS PMID:9878551; 2 more
- NDUFB10 (NADH:ubiquinone oxidoreductase subunit B10): part of, IDA PMID:12611891; IDA PMID:27626371; IPI PMID:28844695; NAS PMID:9878551; 2 more
- NDUFA11 (NADH:ubiquinone oxidoreductase subunit A11): part of, IDA PMID:12611891; IDA PMID:27626371; IPI PMID:28844695; IEA; 1 more
- MT-ND3 (mitochondrially encoded NADH dehydrogenase 3): part of, IDA PMID:12611891; IPI PMID:28844695; NAS PMID:3921850; IBA; 1 more
- MT-ND6 (mitochondrially encoded NADH dehydrogenase 6): part of, IPI PMID:28844695; IEA
- MT-ND1 (mitochondrially encoded NADH dehydrogenase 1): part of, IDA PMID:12611891; IDA PMID:17209039; IPI PMID:28844695; NAS PMID:3921850; 2 more
